Organism: Homo sapiens
Source: DSigDB
Evidence: kinase inhibitor profiling, Roche panel

Targets (2):
- GSK3A (glycogen synthase kinase 3 alpha): Ki 12.5893 nM
- GSK3B (glycogen synthase kinase 3 beta): Ki 7.94328 nM

Compound: Kinome_2288
